Gene set: PRDM4
Species: Mus musculus
Database: Enrichr library JASPAR PWM Mouse 2025
Set type: genes with a predicted binding motif of a transcription factor near the promoter
Resource: https://jaspar.elixir.no/

Genes (2498):
Grb14, Or10a4, Aadacl4, ZNF688, Nopchap1, Lsmem2, Cdh26, Fxn, B4galt1, Anapc1, Isx, Trim68, Rab23, Insl5, Bbs1, Ap3s2, Hmcn1, CARD16, Crlf3, Pcdh7, Dcun1d3, Mpped2, Ndufa12, Prorp, Lrrc10,
Asah2, ZNF747, Potefam1, Ccdc190, Gtf3c3, Or6c74, Ccdc198, Frem1, Foxd3, Ptpn20, Bcas3, Trim26, Irak3, ZNF627, KRTAP10-11, Iqck, Hsd17b6, Aadat, Cd19, Polr2d, Ggcx, Dcp2, Stard6, OR2AK2, OR2T5,
Zmat3, Cldn19, Eif4a2, Tmem128, Cntn6, Ppp1r8, Larp1, KRTAP13-2, Atp5pb, Blcap, Gpatch8, Anxa2, Prr22, OR4A16, Slc38a3, Lhfpl7, Csnk2b, Rpl10l, Trim45, Samsn1, Nsmce2, Crisp2, Hapln3, RSPH3, Atm,
Ankrd40, Tspan1, Nhlrc3, Ndn, Cdh19, Oas2, Atat1, Zfp473, Pcm1, Tnfsf14, Mrps18c, Cd93, Chd6, Rnf183, Myof, Sult4a1, Oxct2a, Cyp39a1, Svip, Zc3h3, Lasp1, Marchf3, Plscr1, Sycp3, Catspere1,
Uso1, Tmt1a, Tcn2, Prss16, Msmb, Klf1, Kcne3, Clstn1, Mc3r, Pcdha10, Sgcg, Msantd5, Prss2, Phtf1, Slc30a10, Tmem123, Snx32, Tcp11, Itgb6, Golph3l, Kank4, Stap1, Trim5, Pcdhac2, Pld5,
Or51f1, Tsc22d4, Ino80b, Plcg2, Nol3, Arln, Rela, Fam234b, Cops7b, Kplce, Pacs2, Mphosph9, Wdr20, Dync2i1, Oc90, Or10a2, Aknad1, Dsg4, Opcml, Ccdc201, Pnkd, Dock10, Islr2, Sytl5, C4a,
Slc2a4, Alpk3, Or10q1, Atosb, STEAP1B, Camsap3, Or8k3, Pzp2, Fam174a, Rcan1, Bcl11b, Serpind1, Syce1l, LOC112694756, Epc1, Cklf, Cd28, Lama4, Or6b3, Dennd10, Slc5a5, Rttn, Rhbg, Pcdhb4, Etfa,
Arid4b, Cyren, Ptchd4, Mpg, Or56b1, Spry2, Mroh2b, Clic6, Nlrp9b, Cnih4, Cpne3, Pla2g2a, Cpa4, Dpep2nb, Slc25a21, Gk2, DNAH7, Slc27a6, Afm, Cops3, Mmp9, OR2AJ1, Cytip, Birc3, Acsf3,
Cd5l, Edn3, Mprip, RBMY1D, Gpnmb, Fam163a, Mre11a, Klf17, Or8b12, Tmem221, Lrcol1, Cfap54, Ddx49, Cd52, Nsd1, Popdc3, Klk13, Ankdd1b, Serpinb9, Eefsec, Upk1b, Elovl6, Kif26a, Slc6a4, Mpp3,
Nkx2-4, G6pc3, Slc6a20b, Arf4, Cfap44, Ankrd10, Cdh17, Tmem205, Prkag3, Ccin, Adam17, Pabpc4, Fgf12, Miga1, Ovch2, Pard3, Spon1, S100a1, Oxtr, Rln1, Edem3, Cyp19a1, Klhdc7a, Cel, Kcnu1,
Sohlh1, Snrnp48, Fam162b, Git1, Cox4i2, Tshb, Hmgb4, Pawr, Popdc2, Lnp1, Dcdc2a, Cmtm4, Pla2g2e, Pla2g2d, Mxi1, Mims2, CRIPTO3, Zdhhc24, Bhlha15, H1f6, Dkk3, Vasn, Pes1, Cd160, Aatf,
Sox6, FAM209B, Immp1l, Mrpl11, Camk1g, Fbln7, Smchd1, Calca, Phgdh, Cacna1c, Ldlrad2, Pcdha4, Rlig1, Gprasp3, Wdr25, Uqcc2, OR7E24, Acox1, Herc6, Hsp90ab1, Ddb2, SLCO6A1, Tpmt, ZNF395, Meiosin,
Slfn5, Bpifb2, Syt12, Cd226, ALPP, Htatip2, KRTAP4-5, Ndufs4, Ccdc179, Lactbl1, Or8a1, Dlgap2, Il11ra1, Spata31h1, Klhdc9, Mpz, Rab19, Rint1, Slc34a1, Uqcrq, Smc5, Tctn3, Kctd4, Tbc1d32, Atp6v1c2,
C1qbp, Cd300lf, Mitf, Gfer, Ugt1a6a, Hook2, Telo2, Ano4, Ndufs1, OR7G1, Nup133, CYP4F8, Hsd3b7, Tmf1, Armc7, U2surp, Cox5b, Fem1c, Ap2m1, Kncn, Cox6c, Hdac7, Pls3, Pram1, Fam3b,
Rabep2, Cby2, Cdca3, Prdx1, Prc1, Mad2l1, LRRC37A2, Cpeb3, Tnfrsf17, Cep112, Or5b3, OR5K4, Kat6a, Serinc4, Pdhx, Esrra, C4bp, Slc39a4, Snrpb, ZNF266, D130043K22Rik, Sox4, Rtn4rl2, Foxr2, Dmap1,
LOC102724428, Tmem69, Mroh7, Ctns, Il2, Chst13, Stk31, Neto1, Kcnma1, SPATA31F1, Ptpra, Tmem115, Krtap29-1, Dspp, Kdm6b, Lrrc49, Ceacam20, Cpap, Zscan12, Rars2, Pdzrn4, Polr2k, Vxn, Tagap, Lrp12,
Ppdpf, Hoxb6, Fbxo25, Plcd4, Lrig1, Bhmt, Gpn2, Kif13a, Mageb2, Stk4, Tktl1, Klhl3, Il17f, Crb1, Itga2, Cyp2s1, Pwp2, Ovca2, Tyr, Kctd20, Cox6b1, Skp1, Nup107, Ldaf1, Ntm,
Acad8, Pigu, Tmem106b, Bpifa1, Upk1a, Or2h1, Tas2r142-ps5, Lypla2, Gtf2f2, Ell2, Cog3, METTL2B, Rep15, Sapcd1, Plekhg3, Epha3, Helz2, Mpig6b, Golm1, Proser1, Rnase9, Ubfd1, Adgrg1, Pbld1, Dnajc17,
Fam43a, Mtcl3, Xaf1, Fbxw20, Or4f15, FCGR2C, Fmo3, Mdh1b, Pot1a, Prkcsh, Necap1, Ice1, Pik3c2b, Parva, Or51f2, Ccdc178, Trappc4, PPP1R2B, ZNF160, C3, Pcdhga5, Dytn, Slc22a1, Rnf166, Ndufb2,
Fuz, Chrnb1, Ncaph2, Trim50, Mtmr2, Spata24, Plag1, Crabp2, Prnd, TCL1B, Lin28a, Dcun1d1, Dsc3, Cyb5r4, Wfdc8, Qrfpr, Card6, Col6a2, Vipr1, Slitrk6, Dusp18, Pcdhb6, Ucma, Eva1a, Steap4,
Sepsecs, Spop, Cap1, Il12b, Mfap3, Chst11, Galp, Clec2d, MZT2B, Cops6, OR7A17, Unk, Stk35, Rigi, Gtsf1l, Or52r1, Ncstn, Ppp1r17, Pstpip1, Tmem139, Vps13c, Shpk, Slc6a15, Gcg, ZNF845,
Hcn2, Ugt1a7c, Nipsnap1, Oosp1, Dhrs7b, Nicn1, Cma1, Tmem74b, CYP2A7, Idi2, Spindoc, Mcl1, Agr2, Map2k6, Cnksr3, Efnb2, Casp8, Lrrc39, Vwa5a, Ush2a, Hus1b, Baiap2l1, Gng10, Rps6ka6, Chrna6,
Prx, Chek2, Irgm1, Hcls1, Rps6ka3, Gstp1, Hectd4, Bcl2l12, Musk, Or5d3, Nlrp4e, Ociad2, Wnt8b, Tspo, Scin, Tlx3, DHRS4L2, Atg12, Washc5, Cfap107, Kng1, Tm4sf20, Or9q2, Gar1, Dnaja3,
Havcr1, Vps52, Arid1a, Sash3, Desi2, Lipk, Enthd1, Layn, Aamdc, CLDN34, Acss1, Cfp, Prok1, Tarm1, Anapc7, Rtkn2, Sdk1, Naf1, Slc25a27, Ogdh, Slc8a1, Ntan1, ZNF248, Tbc1d23, SPDYE21,
Ccnt1, Pold4, Ptgr1, Sos1, Sf3a1, Tusc3, Copb2, Msrb2, Zp3, Rsph9, Nbr1, Chmp2a, Dcst1, Peli1, Sh3bgrl, Kif20b, Gpr174, Gpr62, Eya4, Pbk, RAET1G, Atp6v1g3, Carm1, Zfp609, Atg14,
Umps, Plppr4, Ska2, Ak8, Clpb, OR5F1, Tstd1, Trpv4, Amph, Ndufb11, Slf1, Mettl21c, Rpl11, Steap3, Adra2b, Atp9a, Ifit3, Adcy10, Tent2, Prickle3, Tmub2, Map4k5, Svs3a, Tc2n, Pou5f1,
Bdkrb1, Dhx8, Cirbp, Zbp1, Zfpm2, Tmed4, Cbfb, Il17ra, Ubxn6, Mcrip2, Trim43b, Mrpl36, Col8a1, Cenpm, Ppm1f, Slc44a5, Ankmy1, Serpinb10, Rergl, Anxa3, Pikfyve, Igbp1, Aimp2, Sost, Tafa3,
Dzank1, Spib, OR56B4, Ctxnd2, Msh4, Pcdhb12, Pigyl, Txlna, L1td1, Lnx1, Or4b1, Antxrl, Fbxo10, Tmem45a, Gdf3, Polr3a, Capza1, Nek5, Kif2c, Letmd1, Cmss1, Creb3l4, Mpv17l, Phlpp1, Fbxw5,
Tlr7, Dhx40, Efemp2, Kcnj10, Nt5c3, Tmem63a, Olfml1, Tie1, Sema4g, Gfm2, Cybb, Zfp410, Adora3, Igfbp4, Reps1, Fancl, Tmem41b, Eif2s1, Actr6, Plcxd3, E2f7, Dkk4, Dpep2, Etfb, RNF113A,
Adam29, Erich6b, Magea10, Smim44, Ccdc157, Ctsh, Mx1, Pdcd7, Tyms, Tmem86b, Klc3, Clk4, Knop1, Sympk, Kif3b, Rps13, Il31ra, Ndufs6, Carmil3, Asb9, Prkd3, Adam20, Il20ra, Mapk14, Or52a5,
Tgfb1, Atf4, Lce1m, OR4C46, Gal3st3, Nup160, Msantd7, Polr1g, Igfbp5, Gfm1, Oxr1, Ipcef1, Lamb1, Aar2, Leng8, Ltb, Arl3, Otud6a, Trex2, Ap3m2, Etv1, Lcor, Ccdc60, Cxcl10, Mageb6-ps,
CYP3A5, Itgb2, Fgr, Ptges2, Cers3, Flacc1, Ktn1, Strit1, SSX4B, Tgm1, Map3k8, Frem3, Igfbp2, Sec16b, Phax, Faim, MBD3L5, Taf1c, Rbm5, Hnrnpa2b1, Pcdha8, Tmprss11a, Mul1, Il1rn, Opn1sw,
Rpl35, Morn1, Etv2, Washc4, Sfmbt1, Gp2, Timm17b, Ndufv2, Hhat, Myo1h, Dctn6, Ppp4r3c1, Ogn, Or4a15, Hpx, Ctnnd1, Galntl6, Plin4, Mdm4, Lrrc17, Ermard, Panx1, Hjv, Zcchc12, Polr1b,
Gimap5, Sack1b, OR52E6, TP53BP2, Zmynd12, Dusp28, Tmem268, Gls2, Scrn1, Nxph4, Tm4sf5, Prnp, Il22, Soat1, Naa60, Eno1, Clec14a, Tmbim4, Or56a4, Nudt16l1, Lrit2, Ptgfr, Brms1l, Ephx2, Pcdhb16,
Pidd1, Ttc28, Suv39h2, Grid2ip, Nop53, Gid4, Tbpl2, Sdha, Ttc6, ZNF274, B3gnt4, Flg, Ces1g, DEFB105B, Tmc5, ZNF724, Pdzd9, Prps1l1, Klhl21, Ahrr, Cyp1a1, Rtp1, Eqtn, Nt5dc3, Anxa5, Gpr139,
Grb7, C8b, Gja1, Spag6, Pglyrp2, Ldb2, Trim47, Gab2, Nhlrc1, Fa2h, Gtf2h4, Sphk1, Or6f1, Srcap, Enpp4, Or51q1, Trappc1, Magt1, Dpp9, Sst, S100a13, Ralb, Spmip11, Hapln4, H2bc4,
ISOC2, Lrif1, Mtrfr, Marveld3, Vamp8, Otud1, Or8b3, Ets1, Jkamp, Adam32, Adam2, Pcsk7, ZNF282, Ap1g1, Slc30a2, Smg5, Smim35, Eef1b2, Ltbp3, Caprin2, Htr2c, Llgl1, TAS2R1, Vegfd, Ly6l,
Ngef, Slc25a15, F9, Nadk, Mboat1, Arhgap15, Fxyd4, Acot4, Pcbp3, Arl6ip5, Nphp3, Mmp12, Yipf5, Cipc, Fkbp6, SERPINA3, Ccdc47, Faap20, Ttll7, Jph3, Sec24c, Bag6, Tmem120b, Dnajc5b, Dbt,
Pcdhb5, Dnajc6, Aurkc, Chst7, Dynlrb1, Lrrc3c, Kctd18, Fam107a, Wt1, OR5M1, Sfi1, Dusp10, Rpl18a, Eif1b, Magohb, OR51T1, Catip, Pitrm1, Crygb, Or11h6, Nop16, U2af1, Enpp5, Ezr, Slc39a6,
Id3, Plac1, Rhbdd1, Rassf4, Tmco5a, C1ra, Cacna1d, Sox9, Eif1, Cbr3, Mogat2, Polr2e, Tas2r146-ps1, Esx1, Pik3c3, Hdac1, Secisbp2, Resp18, Cfl2, Stx2, Triqk, Uba5, Sp140, Cdip1, Tmem140,
Cnot11, Wfdc13, Sdhaf1, ZNF317, Ccm2, Epcip, Nol11, Spag5, Eny2, Mrps6, Cd80, Pon3, Elp2, Klrc1, Ca3, FAM90A19, Klhl13, Nebl, Ngfr, Tango6, Meioc, Cd34, Ripk2, Rbm39, Ubl5,
Lrrc75a, Tgfbr1, Atg4a, Pgpep1, Pcdhgc3, Fuca2, Dnajc5, Arpc1b, Ube2s, Triap1, Dido1, Elovl3, Vsx2, Parn, Atp5f1a, Ppp1r9b, Kansl1, Veph1, Atosa, Ppp2r2d, Krtap5-2, Mmp13, Ap5s1, Riok2, Cdc34,
Nob1, Zfp74, Pkp1, Dhdds, Mei4, Rcc2, Elp4, Gabrg3, Lcn9, Trpm3, Osgep, Mcrip1, Sirt1, Cep63, Eif3d, Trp53rkb, KIAA1217, TGIF2LY, Xirp2, OR13F1, Cmklr1, Capn6, Nt5c1a, Ccdc93, Sgcb,
SLC60A2, Itga11, Jph1, Or5an1, Dcx, Cttn, Melk, Slc26a3, Ptpn3, Bcat1, Usp43, Ngf, Dmtf1, Cd300c, Wdr5, Fkbp1b, Zdhhc9, Adamts2, Tafa4, Or2ag2, Inhbe, SLFN12L, Kcnh8, Prr19, Glt6d1,
Sla2, VN1R5, Jam2, Wnt3, Smlr1, Gsdma, Rab33a, Pdxdc1, Htr2b, Msl3l2, KRTAP13-3, Drc11, Pcdhga1, Pdcd2, Zfp36l1, Foxk1, Rtf2, Gpr82, PRR23B, ZNF606, Ttf2, Pacsin1, Cbr1, OR10H3, Ppy,
Rsph4a, Coro6, Ttc21b, Tatdn3, Shisa4, Patl2, Or9q1, U2af2, Arhgap30, Gprc6a, Nvl, Lrrn4, Eed, Rusf1, Nr1d2, Krtap4-1, Kbtbd6, Mthfsd, Rem1, Adamtsl5, Pde1a, Pdzd2, Fastkd2, Gnpda2, Cxcr5,
Txnrd3, Dgat2l6, Ccng2, Cfap100, Frmd3, Smug1, Stk39, Tagln2, Pitpnb, Jup, Gsdme, Uchl3, Kcnj15, Atp8a2, Dynlt5, Or2v1, Sgpp2, Sec63, Grn, Svopl, Mipep, Bex3, Zc2hc1b, Spata18, Themis,
RBMXL3, Dppa5a, St6galnac1, Psmc2, ZNF233, Commd9, DYNLT2, Mapk8ip2, Htra1, CCZ1B, Nat8, Stmnd1, Acsl5, Abcc10, Lman2l, Gstt2, Fcamr, Cttnbp2nl, Clec16a, Tax1bp1, Fam163b, Hmgn1, Mrgprx1, Haus1, Supt7l,
Pogz, Kcnk7, Tm2d1, Tm4sf1, Mical2, Uty, Brat1, Tom1l1, Smc1a, Six4, Anapc15, Rtl8c, Tubgcp5, Tmem132a, Psma3, Sema3e, Cd180, Imp4, Shroom2, Spsb3, Prkag2, Gna15, SERPINB1, Oxgr1, Col3a1,
Kctd15, Pou2af3, Fbf1, YAE1, OR7D4, Bysl, Sgsm3, Ly6k, Nlrp10, Tinagl1, Icos, Krt2, Rlim, Ears2, P2rx5, Qars1, Ulk4, Ppm1j, Dffa, Ergic3, Tor3a, Tacr1, Dmxl1, Dzip1l, Prima1,
Fundc1, Srek1ip1, Prex2, Tunar, Marchf7, Pcp4, Acot9, CALML5, Naglu, Tex13b, Plin2, Flywch1, Brca1, Gpr158, Uevld, Mrpl15, Nrg2, Ccr9, MRFAP1L1, Ankrd37, Ehd3, Ewsr1, Gpr171, Cldn18, Rnase12,
Epor, LTO1, Psmd2, Hoxc4, Axdnd1, Mrps23, Ckb, Bbs10, Kat7, Xrn2, F2rl1, Eeig1, Polrmt, Gapdh, Gsta5, Abcb8, Cwc22, Ptprg, Ptges3l, Hdac2, Trafd1, ZNF429, Myocd, Fam111a, Cd276,
Or10j5, Rasl10a, Nanos1, Lrsam1, Bltp3a, Unc13d, Zfp775, Fiz1, Sez6l2, Mob3a, Nubp2, Rdm1, Pdlim7, Ssb, Daw1, Plcd1, Clxn, Gc, Trmt13, Gkn1, Kcnn4, Gpatch3, Sult2a1, Ccdc159, Abcf3,
Cars2, OR1A2, LY6S, Mapk10, Sucla2, Zbbx, TAS2R14, Sec31a, Rem2, Fam50b, Hif3a, Ctsc, DEFB125, Mrpl18, Aldh3b1, Ephx1, Or1d2, KHDC3L, PRDM7, Rangap1, Epyc, Rec114, Per2, Ninl, Zfp3,
Or11h4, Gpr155, Thyn1, Arhgef25, Kyat3, Lrrc15, Dnaaf4, Pla2g1b, Ttc34, CLEC4C, Akr1d1, Suclg1, Oser1, Zkscan4, Trmu, Ano7, Cimap1d, Mrpl39, Zfp62, OR5H15, Mrpl45, Zkscan17, Zfyve21, Lrrc32, Alkbh3,
Prr5l, Mrpl16, H2ab2, Asic3, Polr1a, Selenop, Osbp2, Myef2, Ccdc187, Tle2, Crybb3, Rnd3, Erp27, Gcfc2, Or4c12, Pabpc4l, Oprk1, Mal2, Kdm8, Nlrp1a, Ranbp2, Or4k5, Dctn4, Slc23a1, G6pc1,
Rplp2, Eif2b4, Fcmr, DEFB132, OR51V1, Tmem233, H4C15, Sema5b, Krt17, Wdr17, Serpinb6a, Bnipl, Sod2, Clec4f, Setdb1, Slc38a8, Capn3, OR4X2, Aoc1, Prl, Tnfaip6, Dnase1l3, Plcb4, Sfxn2, Ogfrl1,
Ppt1, Ndufaf5, Ruvbl1, Esrrb, Ripply2, Serpina9, Zmynd10, Aco1, Chchd4, Lhfpl1, Gpm6b, Espnl, Tmem19, Trem2, Tecta, Mea1, Trip11, Fam81b, Clec10a, LOC107987479, Mus81, Arhgef10l, Odr4, Prdx5, Rnf212,
Esf1, Taok1, Slc28a1, Scd1, Krt73, MT1X, Krt4, Gabarap, ZNF780A, Cd59a, Lrig2, Asic2, Flt3, Lcn12, Kctd16, Zfp703, Pou3f4, Or2y1, Cep162, B2m, Cep85l, Ackr4, Ccdc181, Glce, Rai14,
Dffb, Cenph, Lim2, Ptger2, Wdr90, Pthlh, Raet1e, Islr, Cabcoco1, Oas1b, Sdr42e2, Ctdsp2, Wdr64, Pdzk1, Map2k7, Col6a3, Il34, Nanp, Zw10, Olfm3, Gadd45g, Ndufab1, Pkd1, Gna14, Arhgap32,
Gpr183, Acvr1c, Trim60, Syne4, Dpy19l4, Ppp1r1c, Gpr108, Nmu, Cavin2, Ly96, Rpl5, Fdcsp, Tigd2, Vangl2, Gbp2, Vbp1, Or10w1, Spata4, Ropn1l, Clec4n, Ccnyl1, Minpp1, Rhbdl1, Pcdh10, Zbtb43,
Dhrs9, Phf11, Ifnl2, ATP5MGL, Tmc8, Agps, Sstr1, Itpkb, Saxo4, Rptor, Cnga2, Pla2g4c, Edar, Gtf3c4, TVP23C-CDRT4, C1qtnf5, Chchd10, Ech1, Heph, Cdk15, Vdr, Jund, Ecm1, Shfl, Fosb,
Hgh1, Prss54, Mrps9, Snai1, Rab34, Pmepa1, Mtm1, Ssbp3, Bex4, Slc38a1, Dusp19, Ctps2, Sirpb1a, Rel, Gimap8, Tmem87a, Hspb8, Lrp10, Suds3, Chuk, Ift70b, Upf2, SUPT20HL2, Cnppd1, Gapvd1,
Thumpd3, Msl3, Des, Clec4e, Tekt1, Tecrl, Ankrd45, Krt18, Gjd3, Taf1a, P2ry14, Eva1b, Xrcc3, Plcd3, Mier3, Gabrb1, Ccl2, Nicol1, Akain1, Angptl6, Gjb5, Fam114a2, Oosp2, Cd209a, Nxph2,
Ush1c, KRTAP4-3, Fras1, Ap2b1, Cox7a2, Stradb, Zic3, Gimap1, OR8G3, Fam131a, B4galt7, Azin2, Igip, Vil1, Itgb4, Nlrp6, Ppp4c, Fcer1a, Apobec4, Fat4, Rps18, SERPINB3, Trak2, H3c13, Crisp3,
Cdh9, Serpini1, Rrp36, Adat3, Hook3, CORO7-PAM16, Parvb, RNASET2, Pde2a, Ifna7, Cfhr1, Rab35, Atp5po, Stxbp2, Vcan, Or56b2, Champ1, Bahcc1, Or2a14, Erich2, Dhtkd1, Psmg2, Irf5, Gcc1, Trp53inp2,
FAM9B, Slc2a12, Pus3, Atp6v1g2, Kdm3a, Fgf16, Fgd3, Clpsl2, Sec14l2, OR2J2, TAS2R16, Or4e2, Ear3, Gtf2h1, Csf3r, Thap3, Coq8a, Klhl20, CNTNAP3C, R3hcc1, Hs6st3, Brme1, Sstr4, Ifi44, Snrnp35,
OR10H2, OR4C5, Crybb1, Gtse1, Mzt1, Slc35b4, Eif1ax, Amer3, Mettl13, Arrdc4, Parl, Adam18, OR5AC2, Atp9b, AKR7L, Lcp2, Rd3l, Mmp21, Cc2d1a, Myh9, ZNF449, Baz2b, Akr1a1, Eif3m, KIAA0825,
Ube2f, Ift56, Tubb2b, SIAH1, Pcare, Zdhhc23, Tmem253, Or4c15, Il21, B3gat2, Pnldc1, Alyref, Ppp6r3, Rnaseh1, Cacna2d4, Rhpn1, Il12rb1, Jarid2, Prph2, Slc28a3, Tg, Pla2g2f, Arhgap23, Polr1d, Lyrm1,
Polr3f, Dusp16, Ythdf3, Ckap2l, Faap100, Zdhhc1, Unc119, Polr2b, Srfbp1, Nom1, Tas2r138, Fbxl18, Trim61, Abcg1, Abcb1b, CT45A10, Slc25a45, Slit3, Helq, Arl6ip1, Ptprcap, Sectm1b, Dnai7, Cib2, Ppef2,
Rassf10, Vsig8, KRTAP5-11, Cimap1a, Slc6a1, Rnf168, Mrpl55, Prr15, Elmod2, R3hdm1, Fam124a, Slc5a8, Nav2, OR5P2, Ccdc150, Nmi, Kcna6, DEFB107A, Lrrn1, Zbtb7a, Tph1, Acot1, Kcnj9, REG1B, Ankrd65,
Mcoln2, Armc9, Stc2, Tctn2, Psmc4, Napepld, Hc, Tigar, Rtca, Mars1, Nxf2, Eci2, Sft2d1, SPINK9, Def6, Cenpw, Exosc9, Scube3, Mocos, Eif4a3, Cdk7, Higd2a, Mettl14, Rfc2, Proc,
Ttr, Gzmb, Slc16a5, Rpp14, Gpx2, Hdx, Traf3, Terb2, ZNF34, Dlx4, Ca5a, Nppb, Xpc, Flcn, Swap70, Pld4, Med24, MORC2, Mrpl41, Meis1, Ifi211, Tmeff2, Rtn4rl1, Foxo4, Trpm7,
Slc5a11, Ddx25, Fam170b, Cpt1c, Ppp2r2a, Rpp30, Rhoh, Rnase1, Rgs8, Nfrkb, Pcdhb3, Ctla4, Tgm7, DEFB135, Zpld1, Sv2c, Pigr, Fzd8, Chia1, Glipr1l1, OR14C36, Plxnb2, Ccm2l, Ltc4s, Phlda2,
Mmp25, Ccnh, Ptcd3, Fxyd2, Gstz1, Fbxo16, Rinl, Sgpp1, Pfkfb2, Dnase1l2, Ciart, Rsbn1, Eddm3b, Slc5a3, Klk1, Slc39a8, Cyp1b1, Tmod1, Hps5, Ube2e2, Hspa14, Adat2, Ccl19, Amacr, Slc25a30,
Usp5, Dock8, Kdg4, Pm20d1, Akr1b10, Gpa33, Ell, Zfp639, Orc3, Cnot1, Kif15, Adgrd1, Pprc1, Lin9, H2al3, Grwd1, Ndufa11, Slamf8, OR8G5, Sesn2, Ldhd, Dnajc2, Mtmr1, Dynll1, Rnf213,
Glp1r, Zfp786, Hnf4g, Entpd1, SPIN2B, Rpl12, Nox4, Mss51, Cntrob, Chpf2, Mrps30, Snx1, Ggps1, Dalrd3, Cuzd1, Oxsm, H2bc13, Fmnl3, SLCO1A2, Retreg2, Gcnt3, Slc66a1, Chrna10, Camk2b, Ric1,
Pde8a, Retnlb, Emx2, Gng4, Zscan26, Gnpat, Mrpl30, Pik3r4, Lhfpl5, Slc29a4, Arhgap9, Calm1, Pola1, Fasn, Chchd3, Fig4, Cd200r1, Fos, Spx, Pcdha12, Pate3, Fabp4, Nwd2, Sh3d19, Apol7a,
Plod1, Pgap3, Ccnl1, Slc12a9, Vdac2, Pip4p1, TMSB4Y, Rdh16, Gpm6a, Nsa2, Cdca8, Hspd1, Otop1, Cep104, Klrb1, Hoxb4, Tsc22d2, Tmed9, Ano2, Cks1b, Tpgs1, Ctxn2, SLFN11, Rnaseh2a, Gusb,
Hacl2, Atp5f1e, Nkx6-3, Lgalsl, Fcer2a, Defa6, Isca1, Ubxn2a, Lrrk2, Wrnip1, Itpripl2, Tent4b, Mff, Selenos, Spag1, Lamp2, Tro, Ddx56, Ska3, Tex14, Adipoq, Rrp1b, Ciao2a, Iqank1, Tmem53,
Trappc2, Trappc14, Calcoco1, Hoga1, Ufsp2, Med18, OR5K2, Dcstamp, SERPINA1, Csta1, Extl3, Slc67a2, Cope, Mia3, Btbd18, Rora, Mmp15, Slc48a1, Nabp2, Tti2, Sftpd, Pde6d, ZNF384, Atp10b, Mrpl46,
Nudt11, Pithd1, Fut7, Spns1, Bag1, CLCA4, Tpd52l2, Gpx6, Lmf2, Fbln5, Mst1r, Mrc1, Cept1, Zmym5, Rnf19a, Muc19, Or8d1, Zfpm1, Nkain1, CYP4F12, Zfp524, Il19, Plrg1, Cryab, Cdadc1,
Dhx35, S1pr5, Ccdc39, Sdr9c7, Smpd4, Tubgcp3, Lsamp, Mvk, Macc1, Gdnf, Vps13a, Saxo3, Plekhg6, Tmem87b, Trim40, Hspe1, Pln, Qrfp, Lsm3, Dthd1, Mbtps1, Slc35f2, Lpl, Cnot3, Ptpru,
Spns3, Ptprh, Cby3, Wdr59, Fancg, SLC22A9, Cass4, Gcc2, Tmigd3, Cish, Maip1, Magix, Sorbs1, Hccs, Pxylp1, Antkmt, Nhp2, Bloc1s6, Ccdc90b, Mrpl42, Gpr27, Thap12, Cldn6, Rccd1, Esr2,
Smndc1, Thbs3, Pcgf2, Cibar1, Tspan32, Mrps14, Acad11, Tnfsf10, Obi1, Atp6v1c1, Otud3, Cyb5b, Ucn3, Cyp11a1, Cntln, Nutm1, Dnpep, Aoc2, Nfe2l1, Rita1, Spmip4, Cfap96, Nlrx1, Tgoln2, Zfp42,
Aifm2, Ankrd54, Scn11a, Aox1, Atp4b, Ifng, Gsdmd, Stk24, Slc4a4, Zfp689, Cfap263, S100a9, Cul4b, Mapk8, Cpne1, Rgs9bp, Cdkn2b, Bmp6, Arhgef6, ADH1B, MICOS10-NBL1, Smim30, Prr9, Pebp4, Smim40,
Zfp212, Tnni1, Olfml2a, Nipal1, Plekho2, Gtpbp1, Ndst4, Bcl2a1a, Plcg1, LOC102724652, Tceal6, Rnf41, Ccdc191, Tnp2, Tmem79, Or9i1, Apex1, Snd1, Dele1, Ppp3r2, Gucy2d, Gpd1, Pfn4, Artn, TAS2R4,
Adam22, Cdkal1, Hhipl2, Cdipt, Slc16a8, Orc5, Evi2b, FPGT-TNNI3K, Tspan6, Rdh14, Rab33b, Parp4, Tnni3, Abhd3, Srsf12, Hid1, CYP4F2, Pcdhga12, Hes3, TAS2R10, Trmt11, Tardbp, Ang, Riox1, SPATA31D4,
Or2w1, Fam228b, Fscn3, DCAF8L1, Actg2, Snrnp27, Slc37a2, Cxadr, Ccdc142, Slc17a8, Fam228a, Cxcr1, Tfr2, Fpr2, Ugp2, REG1A, Usp6nl, Man2a1, Tes, Ddit4l, Herc2, Adh5, Mrpl13, Cdh20, Tmem177,
Hcrt, Angpt1, Znhit6, Hsd3b1, Fer, Msh5, Lrrc31, Mtpap, Tespa1, Gjd4, Serpina12, Phex, Lsm14a, Rusc1, Tbrg1, Iapp, CHD9NB, Wsb2, Arl2bp, Ctu2, Shc3, Cct8, Nherf2, Spink7, Psmb10,
Slc26a6, Zfp598, Marchf4, Efcab8, ERVFRD-1, Proca1, Tufm, Pax4, Limk2, OR2A1, Idh3a, Hddc3, Parp11, Rundc1, Hpcal4, Fsd2, Or10g3, Spam1, Ankrd61, Plxdc2, Trpv1, Kcna1, Gbgt1, Cfap90, Dnai3,
Degs2, Gabarapl2, Plac8l1, Ugt3a2, Rdh5, ZNF45, Tmem200c, Gpr18, Zmat1, Tirap, Vwa3a, INS, Trpm1, Akap14, Tsks, Spata2l, Adam12, Mrpl57, Cd207, HBA2, Tmem109, ZNF892, Vps72, Uhmk1, Nfe2l3,
Atf6, Lrat, Dhh, Pard3b, Fyb2, Ccl7, Ankrd33, Ckmt2, Capn5, Dram2, CEACAM21, Il1a, Fbxl13, St8sia6, Wdr49, HCAR3, Lipg, Plxna1, Rrad, Iqub, Tekt2, CES2, Mmp24, Colec12, Hsbp1l1,
Kirrel2, Tcof1, Cd69, Reep2, Nod1, Il6, Synpo, Slc6a8, Cep120, Bola3, Actr1a, Krt78, Scn8a, Abhd12, OR14A2, Psmd6, Slc22a12, Ttc4, Cabp2, Usp48, Mgat4d, Tbc1d21, Mgst1, Tgm2, Cimip1,
Erich1, Cflar, Krtap8-1, Brd3, Strada, Gstm1, Cldn25, FAM86B1, Cep83, Aifm1, Pla2g5, Pspc1, Vmac, Vstm4, Erfe, Pde6c, Vstm2a, Tex48, Nxt2, Rad51c, Map9, Pde6g, Mbl2, Mettl4, Txndc8,
Rab3a, Ntmt2, Xxylt1, Scn2a, Snrpc, Gmppb, Tmc6, Epb41l4a, Tfap4, Cfap410, Rbmxl1, Bacc1, Heatr4, FXYD6-FXYD2, ZNF286A, Haus6, Ext2, Nlgn3, ZNF561, Ilk, Nutf2, Tsbp1, Ces4a, Cbx1, Htd2,
Dennd1c, Or10a3, Isyna1, Them4, Hoxd12, Bbc3, Wdfy4, Prelid2, Spaca9, Ldlr, Klhl25, Rassf3, Or6c68, Hnf1a, Metap1d, Esyt1, Aqp5, Igf2r, Phka1, Npy5r, Mmel1, Ntn5, Cnmd, Amelx, Hdhd3,
Bub3, Or4d10, Orm2, Rarb, Zzz3, Erbb3, Dnaaf3, Paox, Zfp740, Shc1, Cdpf1, Zfyve19, Lnx2, Arhgef12, Mtx2, Cep76, Psmc6, Rpl29, Fahd1, Vars1, Tmem106a, Abcc2, Spink2, Rrh, Clcc1,
Acrv1, Loxl4, Trpc1, Cdk16, Ints9, Ifit1bl2, ZNF839, Tbx20, OR2AP1, Fhad1, Aen, Slc27a2, Smad7, DEFB110, Il9r, Fbxo32, LILRB5, Bub1b, Elapor1, Lrrtm3, Plaat3, Kcnab1, Col6a5, KIAA1143, Gper1,
Naif1, Copa, Cog7, Or10g9, Pdyn, Map3k6, Actr5, Casp9, Rimbp2, Tmem14a, PRAMEF7, Brd2, Hsd17b10, Kansl3, Cdc42bpg, Ip6k1, Pon2, Vma22, Mon1b, Tpm4, Dhdh, Rnase4
